Organism: Mus musculus
Source: Enrichr library MGI Mammalian Phenotype Level 4 2024
Set type: genes associated with a phenotype
Resource: http://www.informatics.jax.org/

Genes (10):
- Acan (aggrecan)
- Arl6 (ADP-ribosylation factor-like 6)
- B3glct (beta-3-glucosyltransferase)
- Bcl11b (B cell leukemia/lymphoma 11B)
- Fgfr2 (fibroblast growth factor receptor 2)
- Fgfr3 (fibroblast growth factor receptor 3)
- Foxc1 (forkhead box C1)
- Hapln1 (hyaluronan and proteoglycan link protein 1)
- Ltbp3 (latent transforming growth factor beta binding protein 3)
- Src (src proto-oncogene, non-receptor tyrosine kinase)

Gene list: Short Basicranium MP:0030420
